Organism: Macaca mulatta
Source: Gene Ontology annotations
Aspect: molecular function
Evidence codes: IEA electronic annotation

Genes annotated directly (1):
- ARSG (arylsulfatase G): enables, IEA

GO term: N-sulfoglucosamine-3-sulfatase activity
Catalysis of the hydrolysis of the 3-sulfate groups of the N-sulfo-D-glucosamine 3-O-sulfate units of heparin.
Identifier: GO:0033889
Parent terms: is a sulfuric ester hydrolase activity
